Organism: Homo sapiens
Source: Enrichr library lncHUB lncRNA Co-Expression
Set type: genes whose expression correlates most with the named gene across public RNA-seq samples
Resource: https://amp.pharm.mssm.edu/lnchub/

Genes (100):
AGPAT3 VEGFB GNPDA1 SLC10A2 SLITRK4 FARP1 CPVL PRUNE2 ASAH1 HSD17B14 HABP2 CNPPD1 RRAGD FCAMR TNFRSF14 FBXL2 GPNMB ACOT11 OR5AN1 HOGA1 SLC39A1 EPB41L4A SV2B CLTRN RENBP
BIRC7 SULT1C2 UTP4 CATSPERG GPR137B HNF1B CAPN3 IRX6 SEPHS2 ADGRB1 ACSM2A SPATA20 ACP5 CNTN6 OR4A47 NMRK2 GALNT11 PRKN OR4X2 OGDHL BICDL1 FAM124A UGT3A1 GDA SLC46A3
SHISAL2A RHOBTB1 SPMIP1 GLB1L KCNAB2 KLK4 ZBED3 PAPLN CPXM2 UROS DEXI OR4X1 C10orf67 ALDH1A1 COG8 SLC35F6 FNIP2 SCRT1 SLC22A6 GLIS1 HS3ST2 SLC17A1 NAT8 TAS2R1 EVC
ACE2 TNIP3 KCP ARSL HRK SLC51B INSYN2B FSHR AMDHD2 OR4C3 CEMP1 GPR143 FANCC ABCB5 ESYT1 PERM1 SULT1C4 ACSM2B SLC22A24 NAGLU OR4S1 AFF2 MSC FMO1 ADM2

Gene list: LINC02112
